Organism: Homo sapiens
Source: Enrichr library huMAP
Set type: proteins that physically interact with the named protein or belong to its complex
Resource: http://proteincomplexes.org/

Genes (16):
AQR CCDC12 DDX23 DHX15 DHX35 DHX8 EFTUD2 PPIE PRPF19 PRPF31 PRPF8 RAB43 SF3A1 SF3A2 SF3A3 ZNF830

Set: XAB2
